# EGR3 (early growth response 3) (part 4 of 4)

Organism: Homo sapiens
Source: TFLink, small- and large-scale evidence

Targets, continued:
UNC5C, GNAL, UQCRH, SLC33A1, MAT2B, SC5D, ABCE1, LIMD1, COTL1, OAZ2, YTHDF1, TCN2, ITGA3, TMEM132A, SERPINE1, ANKRD17, CCDC57, RAB7B, SPAG17, TRABD, KIFBP, AK1, RNF187, TARS1, HAPLN2,
ISCA2, ZSWIM6, ARAP1, CSH2, PPP1R3B, VCF2, ASGR2, PPP1R1B, STK4, STX17, FAM78A, CYRIB, UMAD1, FBXO32, PI16, GLO1, AMOT, MON1B, ZSCAN25, CARD14, WFDC2, FAM227B, CD82, TECPR2, CIT,
SPATA20, SACK1F, PINX1, DMPK, TFAP2C, ZFAND4, TMEM255B, UBE2W, SAR1A, NPNT, FAN1, CXCL2, YTHDF3, STARD7, CPNE9, RFTN1, MAU2, CA8, NUDT22, RAD21, ZNF778, GGA3, TNFSF8, RNF41, TGFA,
ATRN, DSCAM, HINT2, TOM1, LYSMD3, COL5A3, GPT, GRPEL2, PTCH1, ZDHHC5, WIPF2, STX16-NPEPL1, LGI2, HOXB2, PDCD6IP, BUD31, CDH7, PAN2, ARV1, ATP5F1D, USP3, ARHGEF37, TUT7, EEF1B2, COPE,
LMAN2L, SLFN11, PPP1R11, DDX19B, TSR1, HARS1, ZNF584, RILPL1, SPOCD1, WDR81, HOMER3, PDE9A, TMEM98, APLNR, TRAPPC6B, USP1, IMPACT, LGALS7, MAD1L1, MSX1, ESRRA, SLC35E3, PRSS53, YPEL3, CNBP,
SPC24, NPHP4, FDXR, TIAL1, RPS6KA2, AXL, STX1B, DENND4B, SSBP4, ZNF532, BBS1, SPATA12, CRTC3, SEZ6L2, COQ8A, LDB1, CLIC4, PRPS1, ELAVL3, RNF185, VDAC2, TBC1D30, ZNF654, RASD1, DHRS3,
UST, TBC1D15, ZNF688, SCG3, LASP1, STARD5, PTCD3, CGB7, PPARGC1A, KPNA4, CENPK, RBM6, GPR78, NOD1, SINHCAF, GADD45B, CERS5, TPT1, MAP3K6, CDC37L1, RALGAPA1, RALGAPA2, CST1, SIPA1, NGLY1,
BTN2A2, PPP3CA, C21orf58, TESMIN, VPS52, CHPF2, CST5, AP1S3, CSRP1, NDST3, FMR1, NLN, ABCA5, MATN1, SLC2A8, GNGT1, APOLD1, PURA, CCDC71L, DOHH, DLG3, XKRX, ETFA, NFATC2, TMEM182,
SECISBP2, OSBPL5, RECQL, PSMB2, ZNF561, MMP25, GATA1, UBL7, SORCS1, DISC1, HEATR5A, ATOH1, UCHL1, RTEL1-TNFRSF6B, GRID2IP, ZNF629, TBL1XR1, PIRT, GABRB1, STC2, VXN, NFXL1, INA, MAN1B1, SLC25A12,
ZNF704, ZDHHC8, CDKN2C, MAP7, PROM1, ORM1, KRTAP5-4, RC3H2, STX4, SLC2A4RG, LRRC46, NR5A1, CAND2, PTPRCAP, TMEM44, AGK, TMLHE, PMP22, NUDT2, ZNF608, EIF1B, PSMB10, ARRDC2, TP53I3, MRPL3,
LETM1, IFT52, SARAF, PRRG4, BABAM2, NUP42, C5orf22, ASMTL, ZMYND15, INO80E, ECE1, PIWIL2, LY6E, AKNA, PRSS51, UNC119B, BIRC7, CCDC116, CTSB, MYOM3, TGM6, ARHGAP6, GMPR, HBP1, SSTR5,
GPD1L, ZNF287, HOOK2, ADRA1A, CCL2, MPP1, TUSC2, COPS7B, PRDX4, SLC6A15, SRP54, MAMDC4, BRD3OS, CAMP, UPF3A, PRKAB1, SNCA, AAAS, CACNG6, YPEL4, NIPAL2, PIGS, UBE2T, ACBD5, XXYLT1,
STT3A, GOLGA1, MDS2, BRD7, CDK2AP1, ZSCAN30, TMEM80, KLF16, ADRB1, MTFR1, ENTPD6, NARS1, UBE2I, EPB41L4A, IFNAR2, BMP2K, TTC7A, GZF1, BIRC2, FAM228B, SLF1, PCED1A, NR0B1, ENPP3, CCHCR1,
NLRX1, LARP1B, OCLN, CCDC69, C2orf15, ADARB2, CTSE, COPS4, MBOAT1, SMIM22, PIAS4, KDM7A, MTHFS, GTF3C2, GSTA5, HAND1, DPH7, SCN8A, MRPL10, LACTB, ST6GAL2, NDUFA13, SLC25A53, GCC1, SOCS7,
RFX7, CAPZA2, MMP24OS, ERLEC1, FHDC1, CHDH, GALR1, ZMIZ2, RPL35A, WDR11, CDC42SE2, NSDHL, LRRC14, PCED1B, PXDC1, RXYLT1, IFNL1, HAUS2, PCP4L1, CSPG5, ANAPC15, CYP2S1, PPP2R2A, PPP2R2B, PIP4K2C,
PSORS1C2, DMAP1, CFAP61, RASSF2, PPP2R1A, PLLP, RAD51C, BEAN1, LSM7, NKPD1, ZNF592, PTGER4, CCR1, MBOAT7, PRDM15, PRDM4, RNF103, ZC3HAV1, KCNMA1, TSSK6, OSGIN2, DDX6, APPL1, THSD7A, ZC2HC1A,
CCDC126, CMC2, FLAD1, LRRC4C, KCNQ4, GPER1, GNA15, SAMD13, ATP5F1C, UBE2V1, ZNF260, ART1, JAKMIP3, PIGW, TTC8, ATAT1, NSUN3, TMEM229B, ISM1, ANKRD63, ELMO3, THBD, COA6, H2AC12, SLC24A4,
PRIMA1, CALB2, KMT5A, SCN3B, BBS9, VPS37B, PIGV, PGAP2, ZNHIT1, PCSK5, RCBTB2, ARMH3, AAR2, SYNJ2BP-COX16, RWDD4, WDR36, CES5A, HYAL2, ALS2CL, GALNT13, MICAL3, RBBP7, HOXD3, INPP5F, ODAD4,
NDUFA3, ANGPTL6, LSP1, CSDE1, MED17, HIVEP2, POLB, SYNGAP1, ZFP36L1, MAPK3, CLK1, TTLL6, DCAF17, UBA3, TP53INP2, AVL9, PDCD1, RHOH, C5orf15, CHTOP, ARGLU1, DPH5, BRME1, DYRK4, RAC3,
MEPCE, RELL1, GFI1B, UMPS, SEL1L2, ZDHHC13, ZCCHC10, PLA2G4C, EIF3L, NDST2, PPHLN1, H2AZ1, LARS2, ACOX3, SLAIN1, MZB1, GDF1, POLR3E, LZTS3, ZSWIM8, PTPRN2, LOXL1, MEF2D, NUP54, GPS2,
RSPH14, ODC1, LILRA2, KDF1, PBRM1, HAND2, SCLY, ERICH1, RSF1, CBX6, CDCA2, SEC61G, SLC25A36, CHTF18, ADRM1, CYBA, NKD1, ARHGAP29, BIN3, LZTS2, SHLD1, MCM5, TP53I11, NF2, SDC4,
MARVELD3, COMMD2, OR6J1, CORO6, DYDC1, IP6K2, TTF1, CHURC1, SLC44A1, CFAP68, GDF5, AAMP, TBC1D2B, NAA25, BCL9L, ARSJ, SEPTIN2, TLL1, AVIL, SYMPK, TMEM204, SS18, KREMEN1, FGF5, ARPIN-AP3S2,
JAK2, RASGEF1B, AVPR1B, FEM1B, DDX27, HCN4, INTS13, RASSF3, GTF2H1, INHBE, PACSIN2, KCNA6, THAP8, TFRC, SULT1A1, AMOTL1, ALDH1A2, RPS15A, CENPB, INPP4A, SACM1L, TECTB, NRL, LRP1, PCMT1,
OSGIN1, CR1, RCC1L, ARFGAP1, ARHGEF17, MTCH2, NEFL, NSUN6, ZFP41, CRIM1, COA3, CD99L2, PARPBP, HSD3B7, OAF, XPO5, IDH1, PTPRJ, TRMT13, MRPS10, AWAT2, ARHGAP12, NDUFAB1, PEX5, MAZ,
ITSN1, AGPAT5, PPP1R35, CPNE6, ZNF891, C18orf54, SDR16C5, MEGF8, C16orf86, ITGA11, CDCA3, GORASP1, GIGYF2, TMEM209, AIRIM, KIN, RAB40C, CAP2, AP3D1, EPHA1, PXMP4, CCDC12, KRABD5, DDAH1, PDE6B,
GET1, MAFA, GATA3, NCOR2, TMC6, NOL6, KDM1A, IGHD6-19, PDE11A, ZNF880, TSGA10, PPP2R3C, GDF5-AS1, SFN, INTS6L, KCNN1, ZNF76, CDCA7, FZD9, ZNF226, LDLRAP1, NOS3, PNPLA6, UBE2D4, FAM120C,
DHRS4L2, SV2A, LRRC57, HBA1, CLCN3, EGR1, CASP8, HSD17B14, GTF2B, IREB2, CEP295NL, FBXO3, NAALADL2, UBQLN4, CACNB2, TGFBR2, PTPRS, CCDC154, MSN, ELAC2, RPL5, DTNBP1, TRAPPC11, SHFL, GAS1,
FRY, ERCC8, SPHK2, C19orf44, GPM6A, PLCG1, EEF1D, METTL6, PIP5K1A, EPDR1, EEF1E1, XKR5, IFT46, INPP5J, CPNE1, GCN1, RBMS2, FOXC1, SEC14L6, ZBED4, STEEP1, CCDC184, GDAP1, TMCO5A, BCKDK,
KRTCAP3, CENPV, DHRS4, RAB33B, ABLIM2, FHL1, PRKAA2, PGAP6, SOBP, SLC38A1, AKIRIN2, SNRPB2, ZNF548, CDH4, ACHE, PAM, SYT14, ZFTRAF1, CAMKK2, IFNAR1, MSH2, MLPH, ATP5MG, NOL12, DMGDH,
WDR18, KGD4, ZFYVE21, NRG1, TMEM79, RHOBTB3, NINJ1, TRPM6, TRAPPC3, CWC15, SNTA1, ABRAXAS1, DRD2, TMEM38B, NUCB2, TMEM105, TCEA1, SERP1, FAM187B, ARHGEF7, MFSD2A, ZNF335, VASP, MED13L, ADAM10,
CCR10, QPCT, RHBDL2, CCDC97, MYO1C, CXCL6, MED22, MEIS1, ADISSP, PHPT1, HIRA, DAZAP2, TSLIG2, DHX30, SLC41A1, COPS2, TOLLIP, PBLD, TRHDE, ARF5, IER3, CCT6A, SHROOM3, ATXN7, HSPB1,
NUDT6, G2E3, STMN1, FANCB, ANGPT4, SEPTIN12, SCAMP2, SCNN1A, ZNF503, XPO1, TENT4B, TRIM37, PSMD10, UEVLD, IFI27, ZBED8, CCNI, DGKK, ASS1, ZHX1-C8orf76, NOTCH2NLA, RPL27, CD83, HSPE1-MOB4, SDK1,
MTURN, CHMP7, MBD3L1, VANGL1, WDR35, APOE, C6orf52, NUP155, KLHL31, PGAP4, TGFBR3, DGCR2, TYRO3, POU3F2, DLC1, ZNF165, EML2, KLHL35, TRAF5, SDHD, TMEM64, RTTN, CYC1, SFPQ, NAGA,
SORT1, ACAP3, SLC67A2, EPM2AIP1, PHKG2, ADAMTSL4, CDIP1, NBPF19, CERKL, PAFAH1B1, KIAA1671, SLC25A32, CHM, MAK, DRC11L, NEURL1B, PRKCA, DTL, PAK6, IPO5, NT5C3A, C7orf25, UQCR10, PKP2, PEDS1,
CHST15, SLC25A34, SPRY1, GSE1, ZBTB7C, SYNE4, ISOC2, FXR2, RASD2, DNAJB4, HCN2, IRX6, VAT1L, PIN4, CCDC71, LONP1, FOXI1, MYRF, MZF1, TBC1D22B, DCHS2, MSANTD3, MICOS10-NBL1, PUS7L, TBKBP1,
APOD, NUAK2, NCOA1, TMEM200C, RPS3A, CRYZL1, GRIN2B, GRAMD1A, TRIM44, PUM2, UCN2, NXN, MPI, HEATR3, RNF167, ZNF512B, NIPBL, GORASP2, STK33, FIGN, HTATIP2, ASAP2, SRM, EIPR1, CDKN1B,
ACOT13, TCERG1, DDX17, DEXI, A2ML1, COLEC11, KLHL29, SLC22A7, RMP64, FAABTP, LAMB1, MSC, TJP3, SLF2, GABRG3, LIMD2, RAB9B, RNFT1, GAN, ZBED8L, SLC25A5, ISLR, PTBP3, AFG2B, VAPA,
MAPK11, CCSER2, CKLF-CMTM1, GALNT8, RYR3, LY6G6D, SENP3-EIF4A1, EXOC7, DERL3, TMX2, BORCS7, ACYP2, RBFOX3, NUB1, IL4R, ILF3, CYB5D1, SPIN3, GLS2, INTS4, PLEKHF2, BRINP3, XPA, LPCAT3, STAG2,
SRPRB, TSHZ2, CRBN, AVPR2, ZNF655, ACBD6, EFNB2, MYADM, SPATS1, TRAJ57, TEAD3, FSTL4, MSMO1, FGF20, NME5, TMEM116, CMTR1, SLC25A51, NKAPD1, TRIM39, SAFB2, MFAP3, ANKMY2, SLC44A2, UVSSA,
CDK10, CLTB, CITED1, EVC2, SLC5A5, NIPSNAP3B, CALU, CIART, ERG, MAP2K5, PNKD, PMM1, TMEM106C, THUMPD2, SERPINB6, GPS1, NEIL2, SDCBP2, RGMA, NRP2, UBE2G2, INTS1, CSF1R, SLC35A4, SECTM1,
VMAC, SLC25A44, TAF9, ELP2, MGAT5B, GRIK4, CDC73, MYOZ3, TMEM91, RCC1, TSHZ3, PIK3CD, HYAL1, PHF19, PTGFR, GCNA, GNA12, MAP3K11, RUFY1, HIPK1, ITFG1, SRRM2, PTX3, AK7, ARHGEF18,
ATP5F1EP2, WFS1, NHERF4, SANBR, KBTBD8, PRRX1, GFPT1, TRIM14, SMC1B, STK40, KLHL32, ABCB10, CLSTN3, TBL2, BOC, NFATC2IP, PBX4, ACBD4, PCDH9, MTMR9, SLC67A1, PDE8A, PRAF2, PSTK, PSMD4,
PROK1, RNF40, PAQR5, QRICH1, MMP17, SLC7A10, ZNF700, CBARP, STK38L, DENND11, LAIR1, DCSTAMP, DAPK1, CHEK2, MTO1, PARP1, ARL5A, IRF2BP2, UQCC4, DCAF8, RSL1D1, POLI, AGAP1, PLCH1, ENTREP3,
FANCD2, STAC, MCRS1, MARCHF7, CETN2, STPG1, DKK1, PMS1, ORMDL2, HOXA9, HMOX2, HMX2, FAM181B, COA5, DCPS, ABHD1, CTNNA2, KLHL23, RANBP17, ZNF48, CDKL3, PHAX, FERMT1, PUM1, TMEM60,
RRP7A, CABP2, MCM3, ZNF432, SEMA4F, DOCK5, LAMA3, LRIG2, NPHS1, H4C1, EIF2B3, RBP1, RELL2, FUT4, MAP1LC3C, RAI14, ARID2, PREPL, PPP1R15B, CCDC181, TRPM7, PITRM1, ARID3A, RAB5A, FKBPL,
MRPL27, NARS2, NDUFB7, IRX4, ADAP2, TRAF1, PCDHAC1, IKBIP, CBX8, PPP1CC, JRK, PGAM2, DSTYK, GP1BB, GOLT1B, EEF1AKMT4-ECE2, SOCS6, PID1, PAXBP1, SNX15, PYCR1, HEXIM2, NLRP14, IL10RA, NAGLU,
EEF1A2, JAG1, PRKD2, TCAF2C, LYPD3, HYCC2, MEAF6, PAGR1, PAQR8, PTPN1, ZNF562, MEIKIN, CD52, PHYKPL, CYB5R3, ATP5PF, CABLES1, FUT1, GRPEL1, PACRGL, ARMC5, PCNT, TOM1L2, SF3B1, PREX2,
ATAD1, LHX2, TSC22D1, BLTP2, SOS1, ARHGAP19, CATIP, ORC6, MAPK8IP1, GLT8D2, GLIPR1L1, ZDHHC17, CNDP2, CCNDBP1, PARP14, CSNK2A2, ALDH1A1, DNAJC19, SAP30, ZNF195, SLC47A2, PTPN12, GPR119, DUSP26, MCTP2,
ENPP4, CHSY1, CT62, BRF1, ATMIN, CLIP2, ULK1, COL19A1, DHRSX, ZNF214, IRS2, E2F3, PRSS56, NUDT7, PFDN2, RPS6KA4, VPS8, TEKT1, SERPINB1, FASTKD1, CLGN, RPAIN, METTL16, POLR2J, FCF1,
GATA6, FKRP, GDF10, MUC3A, DCAKD, TMEM14C, ABI2, MTTP, RING1, PACS2, SYNC, POLN, PRR15, BTBD6, LCN12, TTC3, RBM10, PDP1, UBE2Q1, ALKAL2, SDHB, MRPL40, SNX2, LRSAM1, APC,
SPAG16, PRR13, ZSCAN2, AGO4, ASPDH, ACADVL, FAM219A, DCP2, CEP72, ZFP62, DRC3, PHF20, TAC1, TLE3, KRT14, MAPDA, ZSCAN5A, AIG1, TBC1D19, MRAP2, TSHR, PDK4, EIF2B2, JUND, USF3,
PPP2R5D, TYMS, NIPSNAP2, STRA6, GABRB3, TMEM143, TNFAIP3, TTLL9, NKIRAS2, SLC25A24, LDHA, TMT1B, RTL5, XBP1, FAAH, ZNF286A, CRABP1, TXLNB, HHAT, NPC1, BHLHE41, ARL14EP, DCPH1, FLI1, FAM222B,
SCAMP5, CITED2, SEZ6, PDCD10, CRACR2A, RBSN, ZNF32, MKKS, C10orf143, COL4A2, MAP2K1, RFXANK, ZBTB12, MIX23, CD99, RCOR1, CA12, IKBKE, ACSL3, ANKRD60, HES1, EGLN2, TIAM1, SESN1, CDC20B,
GNL2, ZNF558, NID1, METTL26, NMD3, PILRB, GALK1, GET3, MRPL37, CLEC18A, SMAGP, MMUT, NRSN1, AGO3, RNF43, UBAP2L, RPRD1A, CCT3, UBE2C, SLC26A6, CNDP1, TMEM125, CCDC59, NEDD4, GRHPR,
DOP1B, FAM186A, COLGALT1, LHX3, TOX2, LRP10, LYZL4, MFSD11, OXSM, WHR1, KCTD15, TMEM190, DCLRE1A, COCH, GJD2, ARPC4, C1orf53, TAF15, ART5, CPNE2, NPDC1, EDRF1, FBXO22, RBM42, CCDC77,
TBC1D2, KHDC4, PNPLA7, EFR3A, ZFP14, POM121C, TXLNG, KIAA0513, GRIN1, CALCB, SLC30A4, AFDN, SLC7A8, QTRT1, SCYL2, AMPH, MST1R, NRXN1, CAMKV, UAP1L1, PC, PRR22, CHRNB4, RAB23, CDCA4,
KLHL36, FBXL15, TBC1D10A, ZNF263, CTXN2, EML1, MRPL16, PGRMC2, ZCCHC2, C12orf76, SH3YL1, CRLS1, HSPA4L, SIT1, ID4, TEX54, KCTD1, PEX13, ZNF219, SAMD8, MISP3, RASSF5, SMPD1, KRTDAP, DTNB,
ZNF771, UBR4, FAM178B, RPL6, MED24, TASP1, PALM3, PCSK1N, MEAK7, PDZD11, GATD1, LMAN2, ZNF768, C1orf198, SYTL4, NECAB2, PHKB, PSMA7, PGAP1, PTPN9, GBP6, KLHL4, PRAM1, CABLES2, PCYOX1,
RSPH3, RPS7, TSPAN4, SCUBE1, TMED1, PWP1, DEFB128, USP18, ALAS1, PGLYRP2, DEMA1, TXNDC15, FADS3, SEPTIN6, TRIM23, PWWP3A, TTLL3, DDX42, NFX1, UROS, GLI4, ZDHHC6, ZNF446, UBXN2B, OSER1,
PDZD2, DGKZ, PTPRA, PAWR, ACTL8, FXYD6, KIF1A, AUP1, SUCLA2, UBE2L6, ZNF565, C2CD2, PDLIM2, ARL3, DZANK1, EVPL, TMCO4, SPIDR, SPTLC2, GABRA5, H2AC4, UNG, NEK5, PPP1R21, CPNE3,
NFIA, SUPV3L1, TIMELESS, GNMT, PPP1R26, ZBTB33, TP53I13, DEAF1, FAM8A1, FSTL1, PCNX1, FCSK, B3GALT5, WNT9B, FAM76A, SREK1, B3GAT2, CNPY2, DDX52, SCAI, ACTR5, ERI3, STYX, BACH2, LRP4,
APH1B, UCKL1, KMT2A, CNBD2, ATP1A3, CNTNAP2, ARK2C, PELI1, CALHM6, STPG2, ZNF627, RBBP4, CDK1, PDHB, C11orf91, HOXA4, ZNF497, EPHX4, C11orf16, CPED1, MTR, HR, PHF20L1, ATG9A, PPP2CA,
PLXNB1, KAZN, ZNF346, HMSD, INO80C, CINP, MED15, SMAD7, AP5Z1, SEL1L3, LRRC1, PREP, DNAI4, G0S2, NME7, TTC39A, GTF2I, VASH2, IMPG1, FOXD3, TCEANC2, ACCS, CEP350, ZBTB8A, IFT140,
INIP, RBBP9, PIEZO1, CBY1, BCAS3, CARD8, TJP2, HSF2BP, ZPR1, SRRM5, ZNF684, PEX11G, CLTC, ELFN2, H2AC25, TMEM237, PLIN3, SIGLEC7, CAPZB, OS9, ZNF830, EEPD1, MID2, ELMOD2, CEMIP,
KRTCAP2, CDIPT, PLB1, MAST1, FSAF1, EEF1G, GABRE, TRIP4, SGMS2, BRI3BP, MDK, ARL14EPL, TSPAN1, ZNF174, IL17RA, PSD, HACD4, OPA3, PRP4K, OSBP, HKDC1, MARCHF5, CAMTA2, USP6NL, PHLPP2,
PITPNC1, TAOK3, TTC33, WDR55, ALDH1B1, MRPL46, INO80B, NEK10, ANXA7, PRSS27, NUP62CL, SEMA6D, EDDM13, SLIT3, ABRACL, XPOT, INPPL1, SETDB1, CCER1, TMEM25, PTCHD1, INPP5E, SP2, PRUNE2, ENDOV,
SNX13, ERBB4, NDE1, RAD21L1, ZNF217, DAPL1, ASCC2, GID8, COL12A1, ANO10, ATL1, VPS53, FNBP1L, MOK, PARVB, MTFR2, DNAH11, SACK1D, ZNF575, VAV3, IDH2, MOV10L1, RAB5B, SLC2A11, TUFT1,
RMDN3, ADAMTS20, CENPS, PRX, NOL7, C8orf82, NCAPG, FAM149A, PARN, CORO7, MIA2, HACE1, CRABP2, FAF2, RAB2B, IK, BNIP2, MACO1, ZBTB22, NDUFC1, TRIM33, TMEM176B, EIF3I, IPO8, CAPN12,
EGR2, CLK3, WNT1, LUZP1, NDUFAF7, ITPR1, FTO, FKBP3, CLEC18C, EXOG, MNT, OTX1, ZC3H12A, NRBP2, COL8A2, HSD17B11, FXR1, LIAS, BASP1, TERT, ADGRL3, RRAD, GABARAPL1, CWC25, PECAM1,
EBI3, ELAVL2, PTK7, UCK2, NHERF2, PTBP1, SMIM10L2B, GLIS3, CILP2, PGLYRP4, SLC35D4, SAMD15, ANTKMT, TMEM164, TNS3, GAPDH, RNF144B, ST20, TRAJ30, EPM2A, GHDC, HEXD, TMEM100, NCSTN, INS,
ANKRD11, OVCA2, B4GALNT2, PGM2, NME4, PHF3, PEAK3, NCOA4, TMIGD2, PSMG4, SLC27A3, ADO, USP30, C1QL1, ARSA, DYNC2I1, GEMIN6, ABCG1, KIAA1210, INO80B-WBP1, RBM12B, CCDC14, SH3D19, APBA3, CYP19A1,
LYAR, KRTAP5-10, SLC36A4, IGSF3, MCM4, HEXIM1, ZNF668, LYST, RBM22, CLCNKA, ERO1B, KRTAP6-1, ZC3H12D, TNF, TOP6BL, MYO5C, HM13, PNPO, TSLIG1, SLC7A5, GRP, ERCC2, GMPPB, DNAJC21, PCBP1,
RFPL3, KLK8, ELP1, RNF7, TBC1D20, TUSC3, ITGB1, ANKRD10, PRKAR1A, TP53BP2, LRRC8C, SPIRE1, NUFIP1, ATP7A, FANK1, ATOX1, TMEM179B, ARPC1A, TSPAN5, AIFM2, PYGO2, CHRNB2, PPP6R1, KSR2, DZIP1L,
ASIP, PGM1, RNF223, CEP55, TMEM54, UNC119, PABIR1, TMEM234, FGF18, WAC, ATP1B2, NUDT16L1, DCLRE1B, ST8SIA2, CDIN1, CASTOR1, SRSF5, NAP1L4, RASL10B, KMT2C, FOXM1, SLC6A9, HECA, CFAP184, VIM,
POP1, PLCXD3, SYT2, UBL4A, NANOG, TYW1, PAAF1, FBXO34, NEUROD2, IGSF8, ATF7IP, HRCT1, CAPS2, ZBTB25, CDC27, UTP23, GPRC5C, ZMPSTE24, RPS14, HPN, VWDE, PIK3CA, PTPRZ1, NKX3-1, DUSP28,
NEURL2, NLRP10, MLNR, MTREX, TNNT3, C8orf74, LEPR, ICAM5, NUDT10, PLEKHG4B, CAPN3, AMZ2, EIF4B, VDAC3, PRORP, WDSUB1, SERPINE2, ZSCAN26, DALRD3, ARL17A, COL2A1, PRSS35, HOXC6, ZNF407, ITSN2,
CAMSAP1, ZNF525, CHST2, C1orf226, CACNA1H, KCNA5, DCAF7, MMP16, MBNL3, MAD2L2, HS1BP3, CCDC136, POU4F1, ZFP91-CNTF, EVA1A, ARFGAP2, SHF, IFNLR1, TRIM32, HAP1, DLL4, FARS2, NRAS, ATP10A, ADGRB1,
ILDR2, CSGALNACT2, SLC41A3, HSD11B1L, YBX2, HPCAL4, ATP5MC1, KBTBD6, INSM2, THRB, JADE2, FLII, TMEM272, RPL28, COL9A1, FRMPD1, KCNAB2, PFKFB4, ZFP69B, PABPC1, CHST7, TANC1, ANKRD20A8P, TMEM266, DYNLT1,
MTX3, DYRK1A, SBF2, CYP2D7, FAM24B, KCNIP1, TBX20, NSD2, BICD1, ARMCX6, DHX57, RNF144A, WFDC5, BLOC1S5, BATF2, ARRB1, CREB5, THSD7B, SGTA, PPFIBP1, COMMD8, WDR41, TAS1R3, EFHC1, ZMYM2,
CTBP1, MARCHF2, ESPNL, TMEM9B, HOXC5, LMOD1, NOP14, HLCS, TPM3, TCP11L1, C1GALT1, SMIM10, CD59, KLK13, CACNB3, KCNQ1, RIOX2, PEX3, DPP3, WBP1L, DYNC2I2, DPF3, PTDSS2, WDR38, INTU,
LRATD1, PLEKHA2, PRPF4, DHDDS, TMEM229A, OSTC, CDKN3, CACNA1S, ACAD9, DRC4, ADAM8, ATP5F1B, PFN1, SHC1, TSPAN3, FLRT2, ATP5MF, PPP1R12A, ZNF43, B3GNT5, SMTNL2, CDCA7L, COMMD4, TMC2, ATAD2,
MPZL2, EZH1, UBR5, KCNS1, NDUFB2, GPC4, GLB1L2, EEF1AKMT1, TGFBR3L, WRAP73, ZNF12, MZT1, LRRFIP1, FAM221B, PSMC3IP, GJC2, MICU2, FAM110A, STIL, PIR, ZNF524, COA7, ST7L, MSRA, FAM177A1,
ZNF526, HIF1A, BMF, CPEB2, ZNF286B, NENF, MED10, MACROD1, ZNF540, KCNJ11, ADAM17, TRPV4, SLC2A6, PAFAH1B2, MED9, SIGMAR1, PRKAR2B, POGLUT3, ATP9B, ARL2-SNX15, HNRNPUL2, BIN1, ENO4, KIAA0408, PIP4P1,
ZMYND12, C15orf61, B3GNT8, RYR2, C1QBP, POLR2L, FUT8, KCNH8, THAP4, PLXNA4, CKLF, LOC441493, MRPS15, TNFRSF14, ABHD2, ERGIC1, CRKL, PTER, CTR9, PRSS8, SYK, ARFGEF1, CSNK1A1, CEP20, DIAPH3,
CEBPA, ALKBH2, AOPEP, DCDC2, CAPNS1, C6orf136, FANCE, H2AZ2, IARS1, WASHC2C, RIT1, SLK, ZNF581, WDR5B, SLC29A3, GLRA3, SHBG, ZNF516, CIDEC, SVIP, RIPK1, COMMD5, LRRC41, TRMT5, APLP1,
SETD2, CYB561A3, ATP6V1C2, CD70, ZBED6, ATP4A, EYA1, SRPX, R3HDM1, EFR3B, CALML4, PANX1, TIGAR, LRRC63, SLC29A4, FGF14, FGF3, RUMY1, FER1L5, IMPDH2, GOLGA4, ZBBX, RAG1, LAMTOR4, QRFP,
NDUFS7, EBAG9, CXADR, SDHA, ASTN2, GREM2, FREM1, CCT6B, TPPP, FGF4, UFD1, CORO7-PAM16, RCAN2, AGA, SLC22A17, FOXF2, CNOT6, MOSMO, TTLL5, NCKIPSD, IKBKG, PTRHD1, IRF4, NT5C3B, TRPM8,
GPAA1, PIK3R1, EPS8L1, COPG1, CTSC, KLF14, CCND1, GRAMD2A, TPGS2, EFNB1, PNMT, TMEM150B, CEBPZOS, BCAP29, SLC38A8, CTTN, JMJD1C, TRMT11, SSPOP, ARHGEF16, RARRES1, TMEM219, GALM, KDM5C, CLIP3,
LNX2, MAP1LC3B, FKBP4, ANKRD49, AMT, TTC39C, STK25, HEBP2, SESTD1, GPN1, OPA1, MTMR12, WARS2, KCTD12, FST, FBXL19, HSPBAP1, SRSF4, CHRDL1, RAB17, GLYR1, MAP6D1, CHCHD6, ZNF34, STAU1,
PANK2, KRT13, EFNB3, ZNF408, CHERP, ECHDC1, SLC35A3, CAPN8, ESR2, SLC41A2, NDUFS1, AEBP1, SEC14L2, MMRN2, ANKRD33B, RECK, CACNB1, STK24, CRHR1, PPP2R2D, CDS2, CUEDC1, GOT2, SLC7A6OS, ZNF233,
TCEAL6, MNMIP1, CLCC1, EPS15L1, EBNA1BP2, TMED9, TMEM65, ARIH2, TMEM170A, MRPS6, DONSON, TPMT, CCDC127, FAM91A1, LYPD5, CYP3A5, SERINC4, ZNF816, GIT1, SNCAIP, FSIP2, MRTO4, RAN, EEF1AKMT3, CNN1,
SERINC1, DLG4, PLEKHH2, SPHKAP, REPS1, COX6A1, RGS9, ZNF827, TBC1D25, CLCNKB, ISY1, TRIM58, CLCN6, PROS1, TRA2B, CYP21A2, SEC24C, CLDN15, AKR7A2, SLC2A12, FAM151B, CDC40, ISL1, TIPARP, ZNF652,
PRPF18, AHR, SCN7A, AR, SURF1, BLOC1S3, IFITM10, FAM53A, LCP1, RIMS2, HSPA6, DNASE2, UIMC1, NRIP1, TERF1, FRZB, TADA2B, ZNF669, GART, XG, RPL37A, NAT16, SS18L2, DKK3, ZNF430,
ACAA1, RBFOX2, C20orf203, DLGAP3, APOBEC3F, NTAN1, PXMP2, SND1, ZFP30, PER2, ETHE1, GPR108, AP5B1, AZIN1, ZFHX4, LATS2, GTF2H3, GALNT18, DGCR6L, SPRYD3, C5orf52, ZFAND2B, CHRNG, KNL1, SOCS4,
CCDC138, TMEM47, IHH, ANKRD46, UTP25, C3orf52, PPP1R37, PARD3B, CIMIP5, LIX1L, DMTN, ZFP28, RASGEF1A, GOLM2, NAB2, POLG2, EIF3D, GOLPH3, DRG1, CMSS1, OCIAD1, COL25A1, CHST11, AP2A1, SPIB,
MYDGF, SLC46A1, KRT17, PHLDA3, VAMP1, CAPN13, PDYN, POLE, FDPS, CPT1B, TAMM41, PML, KLK2, ITGA5, ACTN3, ELL2, ZNF513, DGKQ, YPEL5, SAXO2, DDX55, SPPL3, RUNDC3A, PFN2, PAFAH1B3,
PSPH, IARS2, PPIL1, ZNF236, CARD11, RHOBTB2, C1S, ZEB2, NAT9, SDK2, KISS1, TCTN2, COMMD7, SLC35A5, GABPB2, SLC26A5, RNF212, ZCCHC17, FAM174B, SCNM1, KLLN, SLFN13, GDF15, ROM1, MRPS26,
COLEC12, NSMCE4A, ZFYVE27, RNASEL, PLXNA2, RPP38, PPIH, DOCK8, LZTR1, CSRNP2, SLC10A7, GPRC5B, PDIA5, EFCAB8, PTEN, ATP6V1F, B4GALT4, RPAP2, ECSCR, P2RY4, PPP2R5C, BFAR, NMT1, DEPDC7, IGLV6-57,
SHISA9, RAPGEF4, TUBB4A, SYTL2, ERICH6B, SORCS2, POLR2M, NAAA, PRRT4, TTC6, PROZ, SCAPER, UBTD2, NFKBIZ, CPA6, SLC7A1, MAGOH, BKGD, MCPH1, BRIX1, FARSA, MAP3K5, EHHADH, COL13A1, RTP3,
UHRF2, SMO, SLC23A3, PRAME, WSCD1, IFT122, KRR1, EMB, NECTIN1, MACROD2, DPEP3, RTL9, EDC3, VAV2, MARCHF10, F11R, TIMM8B, KIAA1614, STAT4, TBR1, H2BC11, NDFIP2, KIF16B, PHLDB1, TPBG,
TNFAIP8, BFSP1, ASAP3, RCOR2, ZNF385A, INSR, PRRX2, SKIC8, ABI3, SEMA4B, PCSK7, AIRE, KIF12, GALNT14, ANP32B, CDH20, REXO2, TAF1D, GCHFR, RGS6, DUSP4, IQUB, CTNNBL1, PITX1, C1orf52,
CPSF3, DAG1, TTYH2, KMT2B, UQCC6, TMED2, VMA21, ZDHHC22, YIF1B, CEP290, ARHGAP5, NANOS1, HDAC3, ACAT1, DNM1, MTA3, ZNF792, HAS2, FGD4, INSYN2A, TASOR, TM6SF1, MTRFR, DNA2, MRPL19,
NPTX2, ZNF385C, CTCFL, LRRC40, TCF21, FXYD5, SLC2A14, ACACB, BUB1, FBXL7, SSRP1, PLEKHA7, ELF4, PIGA, KIF21A, ZRANB2, DNAJC3, LIMCH1, GAREM1, PSMD2, CCDC78, SEC24D, TRAK1, ATE1, PPP1R3G,
YBEY, ZMYND11, NTF4, PRR5-ARHGAP8, DEF8, RNF149, ANKLE2, TH, PHETA1, ANKRD12, PHOSPHO1, MPZ, MEIOC, JAKMIP1, KLHL21, SH3BP4, LKAAEAR1, ZCCHC8, MESP1, KIF20B, HNRNPH3, SIX2, CNIH2, MLF1, NCOA3,
MYL3, HMGB3, HOXB7, DIPK1C, MT-ND4, NBPF3, ZFTA, SLC51B, STX3, MCEE, CRCP, ABI1, KRT8, KCNK3, TPK1, SLC25A45, TRIM16L, NEK8, IGSF9, SEMA3G, R3HCC1, NME6, CEP76, DNAJB11, TRAJ7,
TRO, HMGCS2, PCNX4, INAFM2, RORA, GNAI1, TMEM126B, TENT5C, SCFD1, KDELR3, P2RX7, ATIC, C3AR1, TIGD2, BMPR2, SLC39A4, KRT36, ATP10D, BRCC3, MYCN, SECISBP2L, RAB31, STK35, NFE2L1, PDCD2L,
ATG7, GNG2, CEP57L1, SELENOM, DYNC2H1, ARL15, XPNPEP2, MTNR1A, NAIF1, GLMP, PHF21A, PHLDB2, BCL7A, FASTK, APOC4, DKK2, RBAK-RBAKDN, CSMD2, SUGP2, CRELD1, NADK, AQR, IGFL4, NFKBIL1, CSNK1D,
ZNF683, GGPS1, STARD8, FAHD1, SRCAP, ATP5PO, HARBI1, BCAP31, PYY, CHD6, PIGZ, IFITM1, SHC4, AKAP8, PHF8, APPBP2, KRT86, FCGRT, ID1, PRKG1, SLC25A43, CCM2L, AP1G2, TNIP1, C1RL,
COP1, SH2D3A, DNAAF8, RNF225, UBFD1, CDC16, KANK4, DET1, MYBL2, EEA1, GTF2F2, TTLL7, ZNF155, MUC2, GATA2, CSAD, FNTB, APLN, USP37, MAPK1IP1L, UGP2, C1R, TRIR, PDZD7, STK10,
PLEKHG1, EMILIN3, BOD1, ANAPC16, ZNF397, SF3B4, WDR83OS, TTK, FAM169A, MPO, PRIM1, IGF2BP3, CYGB, FBXL6, C1QTNF2, APRT, MT2A, AURKA, CTDSPL2, TXNL1, NALCN, BAG2, PCCB, NOTCH3, MED12,
FKBP10, RALY, MFN1, WARS1, SLC23A2, CCDC121, PTPRT, XKR6, RPL10, ADGRG1, ATR, GLT8D1, FOXJ2, TOMM40, DLD, LMNB1, MAGED1, KHK, PTGES3, WT1, SACS, H2BC15, ZNF618, ENDOD1, CELF2,
CYBC1, TANGO2, TREX1, PTAFR, CBFA2T3, CAVIN1, ADAM33, NEK11, EXO5, ALKBH6, PCIF1, ACSBG1, C2CD4A, IL24, UNC5D, GRAMD2B, NCAPD3, LRRC26, MED30, SERHL2, GALNTL5, PKIA, ARPC5, AASS, ZNF234,
LBH, CNKSR3, AP2A2, PIK3AP1, SAT1, SP7, GRIA2, MRFAP1, TRPV1, SAMD5, COX11, ITGAL, COL8A1, SH3GL1, SSR3, COG5, SEC63, ELOVL7, C16orf46, MIB1, MGAT5, PMAIP1, COX8C, IFT22, ETFB,
ARHGAP42, MPPED1, NFE2, ZBTB48, CAPRIN2, MYOCD, TMEM170B, RPLP1, WDR4, NPR2, INAVA, BORCS7-ASMT, CCDC125, PACRG, IRS1, SLC1A2, VTN, OLFM3, TXLNA, CDC42EP4, RNF166, SSH3, MCM8, SLC43A2, CSTF2T,
HAPLN1, RUSC2, MRPL35, TNRC18, FBXO31, H1-10, ATXN2L, HOXA5, WNT7B, BIRC3, CDKN2B, SIAH2, ENPEP, NELFA, TNFSF9, QSER1, IZUMO4, MATCAP2, ANGPTL2, TSPYL1, CTDP1, HTR3A, CHRNA4, BLZF1, GOLGA6L9,
SMIM12, CHRM3, ZNF697, GTPBP1, TSNAX-DISC1, TARBP1, CDAN1, SSR1, ATP8A1, TRMT1L, FAR1, PTBP2, NOTUM, TMEM205, MKRN2, C1orf74, BMPR1B, ZNF529, ACBD7, CDK5, PLAUR, TMSB15A, CASP2, EBP, CCAR1,
PLA2G4A, WWC1, TMEM185B, KCTD11, SOD1, RAB28, MTRR, PSG6, PINLYP, SNRNP25, EVPLL, SCNN1D, LCN10, MADCAM1, RPS29, SLC25A41, ZDHHC7, LRG1, PIGH, ZNF460, PHGDH, NPM2, CST3, TAX1BP3, VARS2,
ADCYAP1, BAZ2B, NGDN, SMPD2, PIH1D2, TNS2, TRAPPC5, DAZAP1, INTS5, PRDM2, RPL17, CCNY, PPM1E, EFNA1, TLL2, UBAP1, CCDC191, POMGNT2, TRIP12, GSTK1, FMN1, ZBTB16, TRIP10, PRPF6, TOP3B,
TEX48, LARS1, CYTH4, FAM13A, RPGRIP1L, EXPH5, LCE1C, ZNF804B, ANKRD28, S100A3, EML4, PALM2AKAP2, NEURL4, CDKN1C, TPD52L1, ARHGDIG, SLC16A2, ACER2, DEPDC4, NOX5, PABPN1, TDP2, RBAK, TIMM10, BLOC1S2,
PIP5K1B, ZIC5, RAB8A, MASP2, COQ7, POLR2C, RSRP1, PPP2R2C, SMG5, EPPK1, CALM2, ZNF414, TSKS, WDHD1, RPGR, RBM15, LGR5, FOXN4, SMIM5, SCTR, CACUL1, MTRF1L, TDRP, SKAP1, FARP1,
GNAQ, DDC, BEST2, KIAA1191, MTUS1, VGLL2, CCNB2, MORC3, USP43, ALPK3, MRPS18B, GAREM2, SEC62, TMEM208, PCLO, ZNF703, PTPN13, NBPF11, LAYN, BDP1, HDGFL3, TAF9B, STXBP2, SLC15A3, MORN5,
CAMK4, SH3RF2, IL40, CACNA2D1, OXSR1, B4GALT2, ISOC1, PYGM, GAL, BMP2, BRD2, BCS1L, MASTL, CDK2, CEP85, CKS2, HID1, COMMD3, CALD1, P4HA2, CLIC5, XYLT2, GNPDA2, NPY5R, GUCY1A1,
WHRN, HSD17B12, HSPB9, ZNRD2, GFOD1, PYM1, SNX12, SLC27A5, FANCA, COQ3, N4BP2L1, C4orf46, RAB34, AKR1B1, KIFC1, BACH1, ATP2B3, LIG1, U2AF1, COL4A6, HADH, KRTAP10-10, SCMH1, RCAN1, TARDBP,
FRS3, RIOK1, RAB19, PCOLCE2, BCL2, FICD, GSX1, LOXL3, PPM1N, PPP5C, ZNF747, WLS, TIMM50, MCF2L, XRCC6, DGUOK, NDUFA12, TPSG1, HSD17B8, DMXL2, CTTNBP2, APEX2, GINS1, DPYSL4, MTCL1,
TNS4, TLR3, SP4, TOR1A, CCND2, KDM3B, HPS4, HRH3, SPAG7, VSTM2L, MBOAT2, LRWD1, CHST8, FRAT2, PCM1, DERA, NDUFB3, TSR3, SRC, LRRC49, SOD2, SPNS1, OSCP1, PLK5, NACAD,
GGH, ITPRIPL2, NUDCD3, RB1, FBXO30, ABCA1, GRID1, SPMAP2, SCYL3, MLLT1, CEP131, SNX24, NUP58, ARHGAP31, SLC25A30, VPS26A, DENND2A, NKAIN3, PI4KB, CFAP221, AKAP19, EIF2S2, SFXN1, BOLA3, ZBTB11,
SLC22A23, TMEM41A, ARHGEF12, SLC6A6, DHX40, METTL13, MTHFD1L, GPR27, DXO, ZNF638, ZNF30, BEX3, SETX, HOGA1, RPL3L, GCLC, FAM161A, ZNF367, RAB30, YIPF4, RANBP6, HOXB13, IGFBP5, TULP1, B3GALT6,
SHTN1, SLC12A1, UBE2M, ACTL6B, ZHX2, HNRNPAB, TADA1, PRMT8, SPRY4, CLTCL1, SLC26A2, TRA2A, ZNF839, KLHL5, GJA5, HHIPL1, THEMIS2, ZBTB2, RIN3, PDGFC, KIRREL1, SYTL1, KLF5, GIPC1, MBD3,
UBN1, COL27A1, LRP8, HOOK3, ADAR, SREK1IP1, CACNG2, ALG6, ZNF836, GIT2, C1QTNF8, MIA, ENTPD4, MORN2, EAF2, RRP9, KCNJ2, CRY1, POU4F3, MRPL55, DEFB136, DNAJC25, PMVK, GRK4, SPRED2,
PLAC9, SNF8, PLAA, PORCN, DTX3L, MYL9, FMC1, ENTREP2, DYRK2, SLC25A35, MTHFR, ANKRD42, TFR2, LDLRAD1, AKTIP, CLEC2L, TUBB2A, GPR139, RAD51, DENND3, SLC6A18, SYVN1, SERINC3, CRLF1, RPL12,
PHLDA2, ID3, TMED5, CSRNP1, FNIP1, KRT10-AS1, SYT7, TMEM51, PHF23, FAM237B, PTPMT1, SCGB3A1, BCL2L2, ANAPC2, SELENOW, LRCH2, ZNF571, TTLL10, RABEP1, EDC4, ABCD4, MXD3, PRELP, SYNE1, BICDL2,
IGLV1-47, MRPS31, ZNF621, C8orf44, WDR82, SAMD4B, DIRAS1, CDH2, MUC1, MOB1A, VPS4B, ZNF766, TMEM123, DCUN1D1, CRACR2B, TGM5, DGCR8, TSLIG3B, ZNF354C, KIAA0319L, MARVELD2, LPIN3, GOPC, CHRM4, C16orf90,
HOXC4, C18orf32, CHAC1, CDADC1, TRAP1, KRIT1, NAA60, SAMD14, LMBRD2, ANGPTL1, RNASEK-C17orf49, ST8SIA5, AQP6, TLCD4-RWDD3, NLGN1, FGFRL1, ZNF487, PLA2G7, WWTR1, LSG1, WDR70, GNB1, YME1L1, FBXO46, WDR44,
HNRNPA2B1, SYN2, CANT1, PTPRR, SMAD4, DHX34, MAP1S, MINPP1, CLUH, FAH, DNMT3B, GALNT10, PHF6, OSM, PPRC1, FYTTD1, CLMB, TMEM186, RAB20, XRN2, NUDT16, ANKRD9, KIF7, SEC22B, EPS8,
PCBD1, NOS1, RELCH, CORO1A, POR, CTXN1, MLH3, TGS1, UBE2B, NUDT1, VNN2, IGLV2-11, ZNF350, IKZF4, WEE1, MATN4, FASTKD3, ERLIN2, NRIP2, CGN, METAP2, WASL, LINC03041, SCUBE3, SMIM1,
HNRNPA1, RASAL1, LDHB, KRCC1, GSTM5, PKIB, TXNRD3, ZNF304, MRPL4, ISLR2, SOCS5, SLIT2, TAF8, KCTD7, MPST, BCCIP, ZBP1, DRAP1, RNF168, PTH1R, VSIG10L, LAMA1, SPATA31J1, NPRL3, EIF3H,
INPP4B, DTNA, SCHIP1, LPAR5, PCSK9, MEIS3, SETD1A, NREP, PIGG, ANKRD54, DPP9
